# Infantile-onset ascending hereditary spastic paralysis ORPHA:293168

Organism: Homo sapiens
Source: Enrichr library Orphanet Augmented 2021
Set type: genes associated with a disease
Resource: http://www.orphadata.org/

Genes (101):
RANBP2 MAP4K3 DYNC2H1 AADAT ALS2 RASSF8 ZMYM4 ENAH ROCK2 PANK3 DOCK7 PIK3C2A UGGT2 TJP1 ITSN1 EHBP1 MIB1 USP46 NDUFS1 MYH10 PTPN21 ANK2 CLOCK TEAD1 TNKS
CLTC ANKRD17 MCFD2 TLN2 HERC2 PPFIBP1 FNBP1L FXR1 LCA5 KIF1B AFF4 PALS1 CEP170 MPDZ ITGAV ARHGAP35 CDC42BPA NCKAP1 SPAG9 AKAP12 HECTD2 MTCL1 ATP2A2 SPIRE1 PREPL
LRP6 SCHIP1 EXOC6B ATRN PTPN11 DIXDC1 DST CKAP5 ERC1 DCUN1D4 DCBLD2 RASAL2 TRPC1 SMARCA1 ARHGEF12 MAGI1 RBFOX2 ZFYVE9 HECTD1 CLASP1 FAM171B ZC3H14 KIDINS220 TCAF1 MAP1B
EPB41L5 TP53BP1 UNC13B SLC30A9 TANC1 WWC2 GPRASP2 SCN8A UBR3 ABI2 ADGRA3 CLASP2 DYNC1H1 DYNC1LI2 PTPRG FMNL2 FAT1 TAOK1 ANKRD50 KCTD3 ARHGAP21 ZNF112 KIAA1549 MACF1 RPRD1A
QSER1
